Organism: Homo sapiens
Source: Harmonizome dataset GO Molecular Function Annotations 2025
Set type: molecular function
Association: gene-molecular function associations from curated gene annotations
Measurement: association by literature curation

Genes (13):
GSDMB, GSDMD, GSDME, IRGM, MED12, MMP12, NME4, PLEKHN1, RPE65, SPATA18, STOML2, UCP1, UQCC3

Gene set: cardiolipin binding
Interacting selectively and non-covalently with cardiolipin. (Gene Ontology, GO_1901612)
Link: http://amigo.geneontology.org/amigo/term/GO:1901612
